Gene list: SNU-46
Species: Homo sapiens
Database: Enrichr library DepMap WG CRISPR Screens Broad CellLines 2019
Set type: genes whose CRISPR knockout reduces the fitness of a cancer cell line
Resource: https://depmap.org/

Genes (364):
AAAS, ACOT12, ACSL3, ACTG1, ADAMTSL2, ADAR, ADAT3, ADGRB1, AKAP13, AKIRIN1, AKR1D1, ALG12, ANKRD31, ANXA9, AP1S3, API5, AQP12B, ARF6, ARHGEF28, ARHGEF33, ARHGEF7, ASCL1, ASH2L, ATG9A, ATP13A1,
ATP2B4, ATP5F1A, ATP5MC1, BACC1, BBLN, BCL2L10, BLOC1S3, BNIP5, BRIP1, BTBD17, BTF3, C19orf67, C9orf50, CALCB, CBLN1, CCDC137, CCDC17, CCDC74A, CCNC, CDH5, CDK2AP1, CDV3, CEBPA, CENPP, CEP97,
CHID1, CHTF18, CIMAP1B, CLDN19, CMBL, COQ6, CORO1A, COX14, COX6A1, CPLX3, CREBL2, CRYZL1, CS, CSRNP1, CST3, CTBP2, CTDSP2, CTNNAL1, CTSF, CTU1, DAXX, DAZAP2, DCAF4, DDHD2, DDRGK1,
DDX28, DEDD, DEFB118, DERL2, DHRS3, DHRS4, DHX29, DIS3L, DLC1, DLGAP5, DNER, DNM1, DOCK9, DOLPP1, DPEP3, DPM3, DRAM2, EFHC1, EML2-AS1, ENSA, EXD3, EXTL2, FAAP20, FADD, FAM151A,
FAM217B, FECH, FGFBP3, FN3K, FOXN2, FSD1L, FTH1, G6PC1, GABPB2, GARNL3, GDF3, GEMIN2, GFPT1, GH2, GNAQ, GNB1, GOLGA8R, GPATCH1, GPATCH4, GPHRA, GPR137C, GPRIN1, GSTO2, GTF2F1, GUCA2A,
H2AC14, H2BC10, H3C1, HAX1, HIKESHI, HJV, HOXA6, HOXD13, HPCAL1, HPSE, HS6ST1, HSDL1, ICAM3, ICMT, IGFBP3, ITGA2B, KCNJ10, KCNJ9, KCTD5, KDM6B, KIF18B, KIF1B, KIF20B, KLF4, KLF5,
KLHDC8A, KNTC1, KPNA6, KRT17, KRT28, KRTAP10-1, KRTAP13-3, KRTAP4-6, LCTL, LEMD2, LIPM, LMTK2, LNPEP, LRCH4, LRFN3, LRP4, LRRC15, LRRC32, LSM10, LTBP3, MAD2L1BP, MAFF, MAPK15, MARCHF6, MCRIP2,
MED16, MED24, MEIOC, MELK, MEX3A, MFAP2, MGAT5, MITD1, MMACHC, MOGAT3, MORN1, MPDU1, MRGPRX1, MRPL24, MRPL51, MRPS2, MS4A15, MYL2, MYLK2, MYO9B, MZF1, MZT2B, NAA30, NAA40, NAGLU,
NBPF15, NDUFA10, NDUFA3, NDUFB3, NEURL1B, NHLRC1, NIPSNAP3A, NKX2-5, NLRP13, NME2, NME6, NOL3, NPHP4, NPM3, NQO1, NSMCE4A, NSRP1, NUDT16L1, NUP37, OR2K2, OR2T11, OR3A2, OR4N4, OR5A2, OS9,
OTUD7A, P2RX2, P2RX3, PACS2, PAGR1, PARP10, PARPBP, PAXIP1, PAXX, PCDHGC4, PCED1B, PEX6, PIERCE1, PLEKHG5, PLEKHJ1, PLEKHN1, POTEF, PPCDC, PPP1R3E, PPP2R5B, PROC, PRSS33, PSMD9, PTCH2, PTGES2,
PTPRZ1, PUM2, QSOX2, RAB10, RAB18, RASAL3, RBM23, RBM34, REEP6, RELA, RFX5, RGPD4, RHBDF1, RNF223, RNF26, RPIA, RRAGA, RRAGD, RXRA, SAP30L, SCAF4, SCARB1, SCNM1, SDC3, SEMA4C,
SETD6, SGCE, SGPP1, SH3BP4, SH3GLB2, SIPA1, SKIC3, SLC16A5, SLC16A8, SLC25A48, SLC26A5, SLC34A3, SLC44A3, SLC4A5, SLMAP, SMUG1, SP7, SPHK1, SPINT1, SPMIP2, SPMIP3, SPTAN1, ST7, STAMBP, STT3A,
STYK1, TADA1, TAF12, TCHP, TEAD4, TEKT2, TEX22, TIMM17A, TJP2, TLE5, TMBIM4, TMEM117, TMEM235, TMEM270, TMPRSS15, TOP1MT, TP53BP1, TPM2, TRAK1, TRIM14, TRIM17, TRIM37, TRPV2, TSPAN2, TSSK3,
TTL, TTLL6, TUBB4B, TULP1, TUSC2, TYSND1, UBIAD1, UCK2, UGCG, UGP2, UNC80, UPK2, UQCC1, UQCC6, UROS, USB1, USP6, VPS4A, VPS72, VSTM2L, VWA5B2, WBP1L, WDR48, WDR88, WNT3A,
WWTR1, YAP1, ZBTB39, ZC3H11A, ZDHHC7, ZNF100, ZNF33B, ZNF444, ZNF469, ZNF506, ZNF511, ZNF541, ZNF8, ZNRF2
